Gene set: Grant syndrome
Species: Homo sapiens
Database: Enrichr library Rare Diseases GeneRIF Gene Lists
Set type: genes associated with a disease
Resource: https://www.ncbi.nlm.nih.gov/gene/about-generif

Genes (72):
EYA1, OPRM1, SATB2, HDAC9, SLC18A2, SERPINE1, RBFOX1, KRAS, FGF21, ATP7A, KCNE2, SGCE, HLA-DQB1, MYLK, RORB, NOTCH1, SYNGAP1, TP63, CLOCK, ITGB3, FGFR1, SCN2A, GATA5, RBFOX3, DRD3,
LHCGR, SOX9, C3, KHDC3L, AGTR1, IMMP2L, MIR155HG, AUTS2, SP4, NLRP7, FOXL2, FMR1, GPIHBP1, CRP, CNTNAP2, ACE, PNOC, CXCL8, CFP, CYFIP1, PAFAH1B1, CHL1, COMT, IRF6, ECHS1,
YWHAE, F13A1, NLRP2, AMHR2, CLPP, WT1, GPT, SCN5A, FSHR, RCAN1, SALL1, DRD4, TUBB3, SLC29A3, CYP17A1, LPL, TAP1, PDE10A, DRD2, KCNE1, CHD7, TGFBR1
